Organism: Danio rerio
Source: Gene Ontology annotations
Aspect: biological process
Evidence codes: IMP mutant phenotype

Genes annotated directly (3):
- bmp7b (bone morphogenetic protein 7b): acts upstream of or within, IMP PMID:35372349
- pitx2 (paired-like homeodomain 2): acts upstream of or within, IMP PMID:27297886
- abcb6a (ATP binding cassette subfamily B member 6 (LAN blood group) a): acts upstream of or within, IMP PMID:22226084

GO term: iris morphogenesis
The process in which the iris is generated and organized. The iris is an anatomical structure in the eye whose opening forms the pupil. The iris is responsible for controlling the diameter and size of the pupil and the amount of light reaching the retina.
Identifier: GO:0061072
Parent terms: is a anatomical structure morphogenesis; part of camera-type eye morphogenesis
